abnormal pilomotor reflex
Mus musculus, Mouse Genome Informatics, Mammalian Phenotype annotations of single-gene genotypes

anomaly in the involuntary bristling of hairs that occurs when an organism is cold or experiences strong emotions such as fear or awe

Identifier: MP:0001492
Synonyms: abnormal piloerection response
Parent terms: is a abnormal reflex

Genes whose perturbation gives this phenotype (13):
- Hfe (homeostatic iron regulator): Hfe<tm1.1Gfn>/Hfe<tm1.1Gfn> PMID:16491649
- Sele (selectin, endothelial cell): Sele<tm1Alb>/Sele<tm1Alb> PMID:9329976
- Selp (selectin, platelet): Selp<tm1Bay>/Selp<tm1Bay> PMID:9329976
- Dnm1l (dynamin 1-like): Dnm1l<Py>/Dnm1l<+> PMID:20585624
- Scn8a (sodium channel, voltage-gated, type VIII, alpha): Scn8a<Clth>/Scn8a<Clth> PMID:19737145; Scn8a<Clth>/Scn8a<+> PMID:19737145
- Mecp2 (methyl CpG binding protein 2): Mecp2<tm1.1Jae>/Y PMID:11242118
- Rb1 (RB transcriptional corepressor 1): Rb1<tm1.1Jyjw>/Rb1<tm1.1Jyjw> PMID:12360286; Rb1<tm1Jyjw>/Rb1<tm1Jyjw> PMID:12360286; Rb1<tm1Jyjw>/Rb1<+> PMID:12360286; 1 more
- Opa3 (optic atrophy 3): Opa3<m1Votr>/Opa3<m1Votr> PMID:18222992
- Mboat7 (membrane bound O-acyltransferase domain containing 7): Mboat7<tm1a(KOMP)Wtsi>/Mboat7<tm1a(KOMP)Wtsi> PMID:23472195
- Ptpn2 (protein tyrosine phosphatase, non-receptor type 2): Ptpn2<tm1Mtr>/Ptpn2<tm1Mtr> PMID:22590589
- Lif (leukemia inhibitory factor): Lif<tm1Stw>/Lif<tm1Stw> PMID:15702085
- Mir199a-2 (microRNA 199a-2): Mir199a-2<tm1Kinn>/Mir199a-2<tm1Kinn> PMID:26344767
- Htr2c (5-hydroxytryptamine (serotonin) receptor 2C): Htr2c<tm1.1Eme>/Y PMID:20394819
